GO term: D-tyrosyl-tRNA(Tyr) deacylase activity
Species: Schizosaccharomyces pombe
Database: Gene Ontology annotations
Description: Catalysis of the reaction: D-tyrosyl-tRNATyr + H2O = D-tyrosine + tRNATyr. Removal of a D-tyrosine from a charged tRNA(Tyr).
Identifier: GO:0051500
Parent terms: is a D-aminoacyl-tRNA deacylase activity
Aspect: molecular function
Evidence codes: IBA biological aspect of ancestor

Genes annotated directly (1):
- dtd1 (D-Tyr-tRNA deacylase): enables, IBA
